Organism: Canis lupus familiaris
Source: Gene Ontology annotations
Aspect: biological process
Evidence codes: IBA biological aspect of ancestor; IEA electronic annotation

Genes annotated directly (5):
- CIDEA (cell death inducing DFFA like effector a): involved in, IEA
- DNAJC28 (DnaJ heat shock protein family (Hsp40) member C28): involved in, IBA
- HCRT (hypocretin neuropeptide precursor): involved in, IBA; IEA
- MC5R (melanocortin 5 receptor): involved in, IEA
- NAPEPLD (N-acyl phosphatidylethanolamine phospholipase D): involved in, IEA

Further genes annotated to more specific terms (17):
IL1A SLC25A4 SORL1 EGR1 TRPV4 UCP2 NR1D1 APPL2 UCP3 PM20D1 SCT ALPL UCP1 MIMS1 ZBTB7B TNFRSF11A IL1B

GO term: temperature homeostasis
A homeostatic process in which an organism modulates its internal body temperature.
Identifier: GO:0001659
Synonyms: thermoregulation
Parent terms: is a multicellular organismal-level homeostasis
Child terms with annotated genes: heat generation (2); circadian temperature homeostasis (3); adaptive thermogenesis (12)
